Set: Wegener's granulomatosis
Species: Homo sapiens
Database: Enrichr library Rare Diseases AutoRIF ARCHS4 Predictions
Set type: genes associated with a disease
Resource: https://amp.pharm.mssm.edu/geneshot/

Genes (200):
ACSL1 ADA2 ADAM8 ADGRE2 ADGRE5 ADORA2A ALOX5 AMPD3 AOAH AP5B1 APBB1IP APOBR AQP9 ARAP1 ARHGAP25 ARHGAP27 ARHGAP30 ARHGAP4 ARHGAP45 ARPC1B ARRB2 BCL3 C3AR1 C5AR1 CASP4
CCR1 CCR5 CCRL2 CD274 CD4 CD40 CD48 CD53 CD68 CEBPB CORO1A CSF2RB CSK CTSS CTSZ CYBA CYBB CYTH1 CYTH4 DHX58 DOCK2 DOK3 EFHD2 EHD1 ELF4
ELL EMILIN2 FCER1G FCGRT FERMT3 FGR FMNL1 GBP2 GMIP GNAI2 GPR132 GPR84 GPSM3 GRAMD1A GRN HCK HCLS1 HELZ2 HK3 HLA-A HLA-B HLA-DRB1 HLA-E ICAM1 IFI30
IFI35 IFNGR2 IL10RA IL17RA IL4R IL6R IRF1 IRF5 IRF7 IRF9 ISG20 ITGAX LAPTM5 LCP1 LCP2 LGALS9 LILRA6 LILRB1 LILRB2 LILRB3 LILRB4 LITAF LRRC25 LSP1 LYN
MAN2B1 MGAT1 MMP19 MOB3C MPEG1 MSC MX2 MYD88 MYO1F MYO1G MYO9B NCF1 NCF1B NCF1C NCF2 NCF4 NCKAP1L NFKB1 NFKB2 NFKBIE NINJ1 NLRC5 NOD2 NPL OAS1
OAS2 OGFR OSCAR PARP10 PARP12 PARVG PIK3AP1 PIK3CD PIK3R5 PILRA PIM3 PLAUR PLCB2 PLEK PLEKHO1 PLEKHO2 PPM1M PPP1R18 PRKCD PTAFR PTPN6 RAC2 RASSF5 RELB RHOG
RIN3 RNF19B RPS6KA1 RUNX3 SAMSN1 SBNO2 SECTM1 SH3BP1 SIGLEC1 SIGLEC9 SIPA1 SIRPA SLAMF1 SLAMF7 SLC15A3 SLC2A6 SLC43A2 SMAP2 SOCS1 SPI1 SQOR STAT5A STAT6 STX11 STXBP2
TAP1 TBXAS1 TCIRG1 TFEB TGFB1 THEMIS2 TICAM1 TLR2 TLR8 TNFAIP2 TNFAIP8 TNFRSF14 TNFRSF1B TNIP1 TOM1 TRAF1 TRIM25 TYMP TYROBP UNC93B1 VASP VAV1 WAS WIPF1 ZC3H12A
